# MP:0009940 abnormal hippocampus pyramidal cell morphology

Organism: Mus musculus
Source: Enrichr library MGI Mammalian Phenotype 2017
Set type: genes associated with a phenotype

Genes (29):
- Abi2 (abl interactor 2)
- Atp1a3 (ATPase, Na+/K+ transporting, alpha 3 polypeptide)
- C1qa (complement component 1, q subcomponent, alpha polypeptide)
- Cacng8 (calcium channel, voltage-dependent, gamma subunit 8)
- Cd81 (CD81 antigen)
- Cdk5r1 (cyclin dependent kinase 5, regulatory subunit 1)
- Clcn3 (chloride channel, voltage-sensitive 3)
- Cln3 (CLN3 lysosomal/endosomal transmembrane protein, battenin)
- Cpeb3 (cytoplasmic polyadenylation element binding protein 3)
- Crmp1 (collapsin response mediator protein 1)
- Dab1 (disabled 1)
- Dlg4 (discs large MAGUK scaffold protein 4)
- Dpysl4 (dihydropyrimidinase-like 4)
- Efna3 (ephrin A3)
- Ehmt1 (euchromatic histone methyltransferase 1)
- Eif4ebp2 (eukaryotic translation initiation factor 4E binding protein 2)
- Fmr1 (fragile X messenger ribonucleoprotein 1)
- Fus (fused in sarcoma)
- Hdac2 (histone deacetylase 2)
- Ireb2 (iron responsive element binding protein 2)
- Klf7 (Kruppel-like transcription factor 7 (ubiquitous))
- Klk8 (kallikrein related-peptidase 8)
- Mapt (microtubule-associated protein tau)
- Ndel1 (nudE neurodevelopment protein 1 like 1)
- Pou1f1 (POU domain, class 1, transcription factor 1)
- Pten (phosphatase and tensin homolog)
- Shank1 (SH3 and multiple ankyrin repeat domains 1)
- Syn1 (synapsin I)
- Usp14 (ubiquitin specific peptidase 14)
